METTL6 (Homo sapiens): relations recorded in MSigDB transcription factor motif sets

METTL6 has its expression controlled by ELK1; FOXN1; JUN; NFE2L1.